Organism: Rattus norvegicus
Source: miEAA, GO Annotations indirect mature

microRNAs (1):
rno-miR-290

microRNA set: histone H4-K16 acetylation (GO:0043984)
